CD74 (Homo sapiens): relations recorded in curated interaction databases

CD74 interacts with AKAP8 (IntAct/BioGRID) [PMID 30833792]; ALG3 (IntAct) [PMID 29547901]; ANKRD28 (IntAct/BioGRID) [PMID 30833792]; AP3D1 (IntAct/BioGRID) [PMID 30833792]; APP (BioGRID) [PMID 21832049]; ARCN1 (IntAct/BioGRID) [PMID 30833792]; ASCC1 (IntAct/BioGRID) [PMID 30833792]; ASCC3 (IntAct/BioGRID) [PMID 30833792]; ASNS (IntAct/BioGRID) [PMID 30833792]; BET1 (IntAct/BioGRID) [PMID 32296183]; C14orf180 (IntAct/BioGRID) [PMID 32296183]; CANX (IntAct/BioGRID) [PMID 30833792]; CCR1 (IntAct/BioGRID) [PMID 28298427]; CD1D (HPRD) [PMID 6955026, 11754812]; CD44 (IntAct/BioGRID/HPRD) [PMID 8343954, 27872288, 29190904]; CHAF1B (IntAct/BioGRID) [PMID 30833792]; CLDN19 (IntAct/BioGRID) [PMID 32296183]; CLEC7A (IntAct/BioGRID) [PMID 32296183]; CMTM7 (IntAct/BioGRID) [PMID 32296183]; CNPY3 (BioGRID) [PMID 36966971]; COPA (IntAct/BioGRID) [PMID 30833792]; COPB1 (IntAct/BioGRID) [PMID 30833792]; COPB2 (IntAct/BioGRID) [PMID 30833792]; COPE (IntAct/BioGRID) [PMID 30833792]; COPG1 (IntAct/BioGRID) [PMID 26186194, 28514442, 30833792, 33961781].
CD74 interacts with COPG2 (IntAct/BioGRID) [PMID 26186194, 28514442, 30833792, 33961781]; CTSF (HPRD) [PMID 10748235]; CTSL (BIND/HPRD) [PMID 10022822]; CUL7 (BioGRID) [PMID 31343991]; CXCR2 (IntAct) [PMID 17435771]; CXCR4 (IntAct) [PMID 19665027]; DDX60 (IntAct/BioGRID) [PMID 30833792]; DGKE (IntAct/BioGRID) [PMID 30833792]; DNAJB11 (IntAct/BioGRID) [PMID 30833792]; DNAJB12 (IntAct/BioGRID) [PMID 30833792]; DSCR9 (IntAct) [PMID 35914814]; EDDM3B (IntAct/BioGRID) [PMID 32296183]; EIF1 (BioGRID) [PMID 30833792]; EIF1AY (IntAct) [PMID 30833792]; EIF1B (IntAct) [PMID 30833792]; EIF2B3 (IntAct/BioGRID) [PMID 30833792]; EIF2B4 (IntAct/BioGRID) [PMID 30833792]; EIF2B5 (IntAct/BioGRID) [PMID 30833792]; EIF2S1 (IntAct/BioGRID) [PMID 30833792]; EIF2S3 (IntAct/BioGRID) [PMID 30833792]; EIF3A (IntAct/BioGRID) [PMID 30833792]; EIF3B (IntAct/BioGRID) [PMID 30833792]; EIF3C (IntAct/BioGRID) [PMID 30833792]; EIF3D (IntAct/BioGRID) [PMID 30833792]; EIF3E (IntAct/BioGRID) [PMID 30833792].
CD74 interacts with EIF3F (IntAct/BioGRID) [PMID 30833792]; EIF3G (IntAct/BioGRID) [PMID 30833792]; EIF3H (IntAct/BioGRID) [PMID 30833792]; EIF3I (IntAct/BioGRID) [PMID 30833792]; EIF3J (IntAct/BioGRID) [PMID 30833792]; EIF3K (IntAct/BioGRID) [PMID 30833792]; EIF3L (IntAct/BioGRID) [PMID 30833792]; EIF3M (IntAct/BioGRID) [PMID 30833792]; EIF4A1 (IntAct/BioGRID) [PMID 30833792]; EIF4G1 (IntAct/BioGRID) [PMID 30833792]; EIF4G2 (IntAct/BioGRID) [PMID 30833792]; ERG28 (IntAct/BioGRID) [PMID 32296183]; FDFT1 (IntAct/BioGRID) [PMID 32296183]; FKBP8 (IntAct/BioGRID) [PMID 30833792]; FXYD6 (IntAct/BioGRID) [PMID 32296183]; GANAB (IntAct/BioGRID) [PMID 30833792]; GEMIN4 (IntAct/BioGRID) [PMID 30833792]; GRAMD1A (IntAct/BioGRID) [PMID 30833792]; GTF2I (IntAct/BioGRID) [PMID 30833792]; GTF3C1 (IntAct/BioGRID) [PMID 30833792]; HADHA (IntAct/BioGRID) [PMID 21988832, 30833792]; HADHB (IntAct/BioGRID) [PMID 30833792]; HLA-DMA (IntAct/HPRD) [PMID 8574855, 21131964]; HLA-DMB (IntAct/HPRD) [PMID 8574855, 21131964]; HLA-DPA1 (IntAct/HPRD) [PMID 16242130].
CD74 interacts with HLA-DPB1 (IntAct/BioGRID/HPRD) [PMID 16242130, 26186194, 30833792, 33961781]; HLA-DQA1 (IntAct/BioGRID/HPRD) [PMID 16242130, 17629515, 25241761]; HLA-DQB1 (IntAct/HPRD) [PMID 16242130, 17629515]; HLA-DRA (BIND/IntAct/BioGRID/HPRD) [PMID 6955026, 7477400, 7519244, 16242130, 21131964, 33961781]; HLA-DRB1 (IntAct/BioGRID/HPRD) [PMID 6955026, 7519244, 21131964, 33961781]; HLA-DRB3 (BioGRID) [PMID 33961781]; HMOX2 (IntAct/BioGRID) [PMID 30833792]; HSPA1A (IntAct) [PMID 24428437]; HUWE1 (IntAct/BioGRID) [PMID 30833792]; IFITM3 (IntAct/BioGRID) [PMID 30833792]; IPO13 (IntAct/BioGRID) [PMID 30833792]; IQGAP2 (IntAct/BioGRID) [PMID 30833792]; KPNB1 (IntAct/BioGRID) [PMID 30833792]; KRT1 (BioGRID) [PMID 30833792]; LAMTOR5 (BioGRID) [PMID 23241634]; LPAR3 (IntAct/BioGRID) [PMID 32296183]; LTN1 (IntAct/BioGRID) [PMID 30833792]; MAP1B (IntAct/BioGRID) [PMID 30833792]; MAP3K1 (BioGRID) [PMID 25260751]; MBP (IntAct) [PMID 21131964]; MIF (BIND/BioGRID/HPRD) [PMID 12782713]; MTOR (IntAct/BioGRID) [PMID 30833792]; MYC (BIND) [PMID 12808131]; NCAPD2 (IntAct/BioGRID) [PMID 30833792]; NCAPD3 (IntAct/BioGRID) [PMID 30833792].
CD74 interacts with NCAPH (IntAct/BioGRID) [PMID 30833792]; OSBPL8 (IntAct/BioGRID) [PMID 30833792]; PCNA (IntAct/BioGRID) [PMID 30833792]; PDAP1 (IntAct/BioGRID) [PMID 30833792]; PDCD4 (IntAct/BioGRID) [PMID 30833792]; PGA4 (IntAct/BioGRID) [PMID 32296183]; PGRMC1 (IntAct/BioGRID) [PMID 30833792, 33961781]; PGRMC2 (IntAct/BioGRID) [PMID 30833792]; PHB1 (BioGRID) [PMID 30833792]; PLP1 (IntAct/BioGRID) [PMID 32296183]; PLPP4 (IntAct/BioGRID) [PMID 32296183]; POLR2E (IntAct/BioGRID) [PMID 30833792]; POLR3A (IntAct/BioGRID) [PMID 30833792]; POLR3B (IntAct/BioGRID) [PMID 30833792]; POMGNT1 (IntAct/BioGRID) [PMID 32296183]; PPP6C (IntAct) [PMID 30833792]; PPP6R1 (IntAct/BioGRID) [PMID 30833792]; PPP6R3 (IntAct/BioGRID) [PMID 30833792]; PRRC2A (IntAct/BioGRID) [PMID 30833792]; PRRC2B (IntAct/BioGRID) [PMID 30833792]; PRRC2C (IntAct/BioGRID) [PMID 30833792]; PSMC2 (IntAct/BioGRID) [PMID 30833792]; PSMD3 (IntAct/BioGRID) [PMID 30833792]; PSMD6 (IntAct/BioGRID) [PMID 30833792]; PTCH1 (IntAct/BioGRID) [PMID 32296183].
CD74 interacts with RCN1 (IntAct/BioGRID) [PMID 30833792]; RHOT2 (IntAct/BioGRID) [PMID 30833792]; ROPN1L (BioGRID) [PMID 33961781]; RTP2 (IntAct/BioGRID) [PMID 32296183]; RWDD1 (IntAct/BioGRID) [PMID 30833792]; SEC22A (IntAct/BioGRID) [PMID 32296183]; SERP1 (IntAct/BioGRID) [PMID 32296183]; SGPL1 (IntAct/BioGRID) [PMID 30833792]; SLC35B1 (IntAct/BioGRID) [PMID 32296183]; SMIM1 (IntAct/BioGRID) [PMID 32296183]; SNRPE (IntAct/BioGRID) [PMID 30833792]; SRP9 (IntAct/BioGRID) [PMID 30833792]; TAF1 (BIND) [PMID 12808131]; TBRG4 (IntAct/BioGRID) [PMID 30833792]; TEX11 (IntAct/BioGRID) [PMID 32296183]; TJP2 (IntAct/BioGRID) [PMID 30833792]; TM4SF20 (IntAct/BioGRID) [PMID 26186194, 28514442, 33961781]; TMEM120B (IntAct/BioGRID) [PMID 32296183]; TMEM243 (IntAct/BioGRID) [PMID 32296183]; TMEM254 (IntAct/BioGRID) [PMID 32296183]; TMEM60 (IntAct/BioGRID) [PMID 32296183]; TMEM97 (IntAct/BioGRID) [PMID 32296183]; TPP2 (IntAct/BioGRID) [PMID 30833792]; TUBA1A (BioGRID) [PMID 30833792]; TUBA1C (IntAct/BioGRID) [PMID 30833792].
CD74 interacts with TUBA3C (IntAct) [PMID 30833792]; TUBA3D (IntAct) [PMID 30833792]; UBA1 (IntAct) [PMID 25260751]; UBE2N (IntAct) [PMID 25260751]; UBE2V1 (IntAct) [PMID 25260751]; UBE3C (IntAct/BioGRID) [PMID 30833792]; UBR4 (IntAct/BioGRID) [PMID 30833792]; UBR5 (IntAct/BioGRID) [PMID 30833792]; UPK2 (IntAct/BioGRID) [PMID 32296183]; USP9X (IntAct) [PMID 30833792]; VDAC1 (IntAct/BioGRID) [PMID 30833792]; VWA8 (IntAct/BioGRID) [PMID 30833792]; YWHAB (IntAct/BioGRID) [PMID 30833792]; YWHAE (IntAct/BioGRID) [PMID 30833792]; YWHAQ (IntAct/BioGRID) [PMID 30833792]; YWHAZ (IntAct/BioGRID) [PMID 30833792].